Parathormone-independent increased renal tubular calcium reabsorption
Homo sapiens, Human Phenotype Ontology gene annotations

An increase in the reabsorption of calcium by the renal tubulus that is not associated with increased parathormone levels.

Identifier: HP:0003529
Synonyms: Parathormone-independent increased renal tubular Ca reabsorption; Parathormone-independent increased renal tubular Ca2+ reabsorption
Parent terms: is a Abnormality of urine homeostasis

Genes with this phenotype in their diseases (3):
- ADCY10 (adenylate cyclase 10): Idiopathic hypercalciuria (ORPHA:2197)
- AP2S1 (adaptor related protein complex 2 subunit sigma 1): familial hypocalciuric hypercalcemia 3 (OMIM:600740)
- GNA11 (G protein subunit alpha 11): familial hypocalciuric hypercalcemia 2 (OMIM:145981)
